Gene set: Acids
Species: Homo sapiens
Database: Harmonizome dataset CTD Gene-Chemical Interactions
Link: http://ctdbase.org/detail.go?type=chem&acc=D000143
Set type: chemical
Association: gene-chemical associations by manual literature curation
Measurement: association by literature curation

Genes (26):
TRPV1, MAPK3, SLC52A3, ASIC3, GHRL, ADCYAP1, TACR1, ASIC1, CCND1, CALCA, BCL2, RELA, MPO, TAC1, FOS, GAST, MAPK1, PTGS1, STAT3, MYC, KCNH2, CCNE1, CXCL8, ASIC2, IL6,
CHRM3
